# heart (part 3 of 3)

Organism: Homo sapiens
Source: Harmonizome dataset GTEx Tissue Gene Expression Profiles
Set type: tissue
Association: gene-tissue associations by differential expression of gene across tissues
Measurement: gene expression by RNA-seq

1: A hollow muscular organ of vertebrate animals that by its rhythmic contraction acts as a force pump maintaining the circulation of the blood. 2: A structure in an invertebrate animal functionally analogous to the vertebrate heart. (BRENDA Tissue and Enzyme Source Ontology, BTO_0000562)

Low expression, continued:
CHTF8, C6orf52, PTK2B, CHFR, NME2P1, TSC2, ZNF596, LMF1, ARFIP1, GLE1, DUSP12, WBP1, IFRD1, RAD51D, MCTP2, MEIS1-AS3, SPDYE9, C4orf33, FUT2BP, ZNF783, PAX9, TRIM44, EIF3B, ARPC4, RBM23,
TMEM158, RPP38, SNORD3B-1, FTLP6, ABCA5, WDR3, MMP13, PPP6C, DPYS, SCUBE1, NAGK, OGT, RFXAP, RPL7L1, RPS6, MAP3K21, SLC8B1, ANKLE1, C1D, CDC25B, TFF1, EIF3E, ASCL2, PDLIM2, CDKAL1,
DNAI2, GTF2I, MIR641, SLC35A2, STK31, MED15, AKAP14, SOX1, MVB12A, SUPT20H, PHF13, TMED8, GANC, EDN3, GLOD5, SNHG15, HMGB1, CICP18, USP37, ZNF655, CATSPER2P1, SRC, DALRD3, ASCL5, LAS1L,
UBL4B, SPATA12, PSCA, FAM199X, BTN3A1, RPS3AP5, SIN3A, UTS2, QTRT1, NOSIP, MYNN, MED30, LAMP1, RGPD3, NAPSA, ZCCHC3, POLE2, PPIAP10, TMPRSS6, ALG8, SCARNA9, GRK6, TADA1, C4orf50, HMGN1,
ACRV1, MIR3615, ANAPC4, PCBP2, TMEM64, SPATA31E1, PIP4K2C, HMGN2P46, CLINT1, PDZD8, VMA22, SIAH1, DHFR2, ADM5, SCN11A, NPFFR1, PMS2, RAB27A, XPO1, RRP7A, STK26, ZNF215, L1TD1, HTRA4, APPBP2,
CYP2AB1P, SCIN, STK36, CFAP53, DDX10, HNRNPA1L3, ST3GAL5, DUSP11, TMPRSS11D, RNF19B, HYAL3, AKAP8L, HCN3, HTATIP2, KRT8P41, CTU1, ERN1, EME2, CLDN15, FTL, TMEM191C, TP53, SKIC8, ZNF707, INTS10,
ZNF628, ARHGAP11B, FDPSP2, CLNK, FBF1, ARFGAP2, SHTN1, MIR5010, MAML1, H2BC20P, OBSCN-AS1, USP34, ARHGAP33, THOC1, GUSBP4, CA15P1, POLR3A, FTH1P1, POLDIP3, HSPA8P15, TAS2R46, PLK1, POLR2J3, TRIB3, USP30,
MINK1, IL10RB, TTC4P1, MRPL9, GRP, EPC1, TMEM254-AS1, MAN2B2, FREY1, CCDC14, MOB3B, NT5C2, CARD9, NOP53, IMPDH2, PLSCR2, MEF2B, NIPBL, UBE3D, TEP1, BLOC1S6, RNF170, RPL12P1, C5orf24, SRR,
MARCKSL1P1, GXYLT1, SLC25A15P3, HS3ST5, SLC35E1P1, C9orf40, FKBP1B, PAIP1P1, CEP295, SMC3, SYS1, ITCH, AGMAT, OR2X1P, HDGFL2, PHB2, FAM86C1P, STIL, H2AX, SPATA1, ODF2, ZNF674-AS1, ARHGAP32, RFC4, H4C16,
STAMBP, ZNF721, DRC12, BIRC2, RPS23, ANXA4, MAPKAPK5, TMEM138, ZNF101P2, SLC66A2, TDP2, MIR4517, ASL, ATP6V0A2, TAB3-AS2, XRCC5, SPATA33, CLK3, AGGF1P1, PSMB8, TP53INP1, SCML4, RAE1, RRP9, IGLV9-49,
LIPT2, RNPEP, GCNT4, AARS1, ARMC7, ENOPH1, RASA4B, MTMR3, ZKSCAN5, NRIP1, ZNF775, RAD50, PDS5B, MTBP, DCLRE1C, MAP4K1, HMGXB4, DSN1, CLECL1, ATF1, MSH5, SPINT2, YIPF6, PUM2, TBC1D3,
ZAR1L, MTF1, SOWAHD, ACACA, CNNM2, NUP88, C5, ZC3H13, NPTX1, SNORD86, CEP250, RSRP1, HMGCS1, PPP6R2, KDM5B, RPLP2, CD46, SNORD88C, CYP26A1, ACAP2, TAS2R14, KHNYN, KIF2A, CCNH, RPS23P8,
MNT, KCNC4-DT, MIR645, SLC35B4, RNVU1-20, ZNF292, ASB6, GBA1LP, ATG4B, BMS1P1, UBR2, XPA, CAMTA2, SNRNP40, EZH2, ERICH1, ALPK1, MAGOH, DNAJC9, USP21, LIPF, NME3, CDK12, MED12, TGIF2P1,
IP6K1, WASF1, KLK3, AHSA2P, CALY, RPL26, SERAC1, RYBP, SYCP1, KRT78, AQP12B, BRIX1, SLX1A-SULT1A3, FTLP3, TMCO1, NMBR, JOSD1, RUFY4, DDX39BP2, NOXA1, DNAJC14, EPS8L2, FAM184B, EFCAB10, ALG1L6P,
C8orf44, PLCH2, ZNF761, SCNM1, TPM3P9, TGM3, CEP95, SDF2, MIR3671, SYAP1, CYFIP1, FAM86JP, MRM2, KRT81, TWF1P1, C17orf67, BPTF, RPL22L1, LSM11, PLEKHG4, M1AP, RPS2P55, RPS3AP6, ARMC10, SCARNA4,
ANO8, STX10, LEMD3, RPS4XP1, TERT, ZNF512B, ZFP64, RNU6V, TGFBR1, THADA, ARRDC5, SLC12A8, RPS24P14, HNRNPL, PPOX, RNF169, WDR45B, DEDD, INTS6-AS1, ZNF587B, CCT4P2, SDC1, DGUOK, BCL11B, MANSC1,
ZNF778, PUF60, SHLD2, SLC39A11, PTPN7, SPACA4, ILF3, MXD3, CAMKMT, AMBRA1, MUC21, IRAG2, NPM1P27, RNF167, ARMCX5, ZNF700, TYW1B, ABHD14B, RASSF7, LGALS4, UBD, HOXB7, SAP130, BET1, TTC39C,
GPR31, HS6ST1P1, GDAP2, SNORD15B, H1-4, CENPT, MIR1254-1, PDRG1, LRRC37A3, SLC9A3, ZMIZ1-AS1, RAP1B, TARDBPP2, CTNS, THAP12P8, ZNF891, FKBP4, CDC20B, SUSD3, MIR6080, GRTP1-AS1, NEXMIF, CD27-AS1, MARS1, AKNA,
WFDC10B, ZDHHC4, MRPL23-AS1, DNMT3L, APTR, TMEM78, PIP5KL1, RPL7AP6, SLX4, GAD1, PITX1, LRRC58, PTPN6, DCAF1, PRXL2B, CNTRL, SLC50A1, HOXA7, FIG4, RNA5SP39, NLRP2, OAT, YRDCP2, ALG2, AMN,
TSPO2, RPL36AP15, IRF5, CFAP410, KHDC4, RNF4, DAP, DNMT3A, SSR2, FAAP20, TEX10, SPINT1, WDR70, BUD31, RPE, FSD1, DEPTOR, AKAP17A, LCA5L, DUS2, SPAG1, AGAP7P, RRN3P3, ATAT1, CDKL1,
C9orf43, LATS1, PTGES3P1, RAP2B, ZNF267, SRPRA, PPFIBP2, ARL6IP4, BRIP1, RBL1, KRR1P1, TPCN2, NLRP10, MIR631, CTPS2, RMP64, FOXD2-AS1, PTGER1, POU2F1, PRPF31, TMEM61, PRSS51, CHMP4A, RPL23P2, LYST,
TEX38, HNRNPUL1, CDKN1B, RPL27, FASTKD3, BMI1, STK32C, HOMEZ, SLC6A20, ZC3H11B, UTP3, RCOR1, POMT2, CIAO2AP2, TBX6, UBA1, MIR5196, ERCC3, ANKRD10, RPL14P1, FOXE3, AKAP10, MAN1A2, SNORA73B, ZNF75D,
ENO1, TMEM171, HS1BP3-IT1, BAZ2B, NAXD, RAD54L2, MMEL1, CNTN1, NYAP2, TTYH3, MOCOS, ADGRV1, NET1, PPCS, GNRHR, RAD17P1, FADD, LIMD2, ACTBP11, EIF3FP1, PDE12, ZNF525, SNORD94, IGKV6-21, NEURL1,
RBMX2, ARL14, CTPS1, ZSCAN32, TATDN2, GTF2F1, JPH4, HSPB9, TAF1L, SNORD3B-2, SUV39H1, TUBB8P1, RTCB, SLC27A3, WDR48, ELAC1, P2RX2, LRGUK, LSM14A, TMEM82, TAS2R2, ZP3, FAT2, VIM2P, TMEM259,
NPIPB15, EIF4BP6, BRAP, SCARB1, MIR1909, TPRG1L, POLR2D, GEMIN2, TRIM46, ADAM28, SSH3, TRIM31, ZMAT2, EEF2KMT, DVL2, IDO2, C1RL, RNF111, PPIB, CCDC90B, STAG3L1, UFM1, NIT1, NOC2L, LINC00359,
DIP2B, DCK, IDUA, HAP1, GUSBP5, ERLIN2, CDC42-IT1, MAN1B1, DHX15, SCYL2, KCNG4, MCM3AP, CATSPERZ, HERC5, LRRC46, RPSAP54, MAU2, PPP1R14D, ZCCHC14, ZNF474, LINC00339, MDM2, PCNX2, HRG, KIF18A,
COPB1, RPS15AP24, CYP2S1, TCF3, CASP6, IRF2, NUP153, SPTLC1, GPBP1L1, FAAH2, ZNF44, ARF4P2, ARL6IP6, IGLV1-50, SNORA3B, CNPY2, DUSP18, TRIP13, HNRNPA3P11, DTX4, CLEC18B, SFXN2, PLD2, DDX20, ANKRD18EP,
ASPSCR1, PCGF6, FAM226A, NABP1, HNRNPA1P21, KLHL9, C14orf39, HACD2, MUCL3, GAPDHS, CCDC7, SLC18A2, GUK1, APH1A, PRPF38A, YTHDC2, KLHL2, MTMR12, MDS2, RHPN1, CERT1, IKBKG, KIAA0753, VPS28, PLET1,
BTN2A2, HM13-AS1, ELOVL1, MCPH1, PHF6, ATL3, FOXO3B, HEATR3, ISY1, ILKAP, GLB1L3, MOV10, CAPN8, PRB3, SNTB1, ZNF20, BPIFA2, PJVK, GTPBP2, AGER, CD8B2, THEMIS, RGS12, RELL2, STAT1,
RPS7P10, TCEANC, TRBV20-1, TMEM170A, TEN1, NDUFB8P2, CCDC86, TNRC6A, AIM2, AP2A2, TBC1D12, TULP4, EXD1, GTF2H1, SRPK1, CAP1, MYD88, PTCH2, GPR82, ZNF517, ANKRD54, CR2, ACD, KRT39, GALNT6,
ATP23, MMP12, UNC50, PUS7, RNF31, ZFYVE26, PPIL3, PCIF1, DDX11L16, CBX1P2, ITGB3BP, ADH6, MED6, TMEM63A, TMEM14A, MCIDAS, TMEM216, CTAGE15, ATP8A2P1, CLDN4, MRPS31P2, TMEM179B, STX17, LRCH4, INPP5B,
TBC1D10B, PLEKHM1P1, ANKS3, POLR1H, PTPRF, SLX1B-SULT1A4, OR2L5, TTC28-AS1, MIR219A1, ZBTB6, GPR101, ZNF430, SDHAF2, HAUS1, PGAM1P11, HSD3B2, BICRA, ZNF74, AGBL5, HLA-K, CUL4B, FBXO28, SFT2D1, NHEJ1, FABP5P3,
GTF3C5, NFKB1, EIF3F, PI4KA, BMF, WDR54, ATG13, TEKT5, MED19, HMGB1P5, NELL2, HHLA2, SSU72, FCHSD1, FKBP11, CNOT9, COL9A2, OR2L2, MMP24, GTPBP3, SKOR1, UBA52P8, ZBTB21, MLST8, MIR93,
PARP9, NKD1, RBM4B, TOX2, CERS4, RWDD4P1, KLF16, CCL17, CISD2, FAM201B, TOX3, NAA38, ZNF669, RGMB-AS1, ORM2, SWSAP1, NHP2, TAF15, AKR1C6P, ZFYVE28, MCM5, PDXDC2P-NPIPB14P, BMP8B, AJAP1, FBXO15,
ZNF496, VMAC, LINC01599, RIMBP3B, LYPLA2, NPHP4, FBXL19, ZNF66, JADE2, TPTE2, OS9, AKR7A2, VPS72, DGCR2, SNORD125, DHX8, SNORA54, ARHGAP20, ZNF785, PPWD1, TRIM38, WDR33, ABRAXAS1, ALDH16A1, HERC2P7,
UFD1, ANKRA2, ING4, BRD9, RPL23AP79, ZNF397, HAO2, CASK-AS1, EDEM3, PIGFP1, CRNKL1, ERLN, UBE2V2, CCNT2, ZNF16, CHAF1A, NCBP2, NDUFA11, REL, GAPDHP62, ZNF595, N4BP2, PIK3C3, VTI1A, KLRA1P,
ATOSA, OAZ3, NPIPB8, GPR37, PGRMC1, AMFR, ANKIB1, PDZK1, LEF1, ZNF618, CASK, MIR4426, DEF8, NKPD1, ZNF736, POLR1HASP, KCTD3, TMEM9, CPSF6, PIK3R4, EXOSC8, SLC22A13, EIF3CL, ARID3C, ARID3A,
CYP3A5, WBP1L, CSNK2B, PPIAP11, IRF2BP1, SNHG9, ACP5, APC2, SEC22A, NSMAF, CCP110, GRHL3, NT5DC3, ARHGEF28, RNA5SP151, ADGRG5, MROH3P, MPPE1, ZZEF1, ASMT, IPCEF1, GEMIN8, LUC7L, BLOC1S5, DHRS4-AS1,
RNF215, SLC43A1, PRCC, POLM, MATK, HEATR1, HPGD, SLC24A3, ZNF205-AS1, ZC3H14, NRBF2P2, CYP2R1, UROC1, MTA2, ITIH6, ANKRD36BP1, C1RL-AS1, LIN37, DNASE2, CCNL2, EPO, GABPB1, NCAPD2, HOXA10-AS, FGFBP3,
SMOX, TPTE2P5, MEX3A, HNRNPA1P27, GPD2, PI4KAP2, KRIT1, RPL7AP30, NSFL1C, C11orf16, RNF183, ZNF589, RPS6KA1, ZNF696, NOP9, RPL17, SNX29, SPATA31H1, TRGV7, APRT, CHMP6, UBE2L5, FHAD1, MKNK1-AS1, PPARD,
HYI, TRADD, LIN7C, ELMO2, HPS3, LINC00926, EIF3D, LMNB1, NUP58, TRBV30, NUFIP1P1, PAPSS1, CEP162, PFKFB3, TSSK4, COTL1, GPR19, GBP2, RIBC2, ANKDD1A, UBN2, PSRC1, KRT40, EBNA1BP2, CD99P1,
MARCHF10, SCAMP2, PGAP3, PTBP1, WDR59, PSPC1, LTBR, LINC00051, ZNF705CP, SLC25A6, RHOG, MIR3939, FAM111A, TMEM243, NT5C3B, ZNF385C, SMARCAL1, CHD3, OR9A3P, TASOR, RING1, LHFPL4, RBBP8NL, HMGN2P7, CARD19,
NPM1P6, ANAPC1P1, TRBV7-4, TMEM107, CLBA1, PARP12, OR2T33, ENY2, SLC38A10, RGPD5, DRD3, CDC42BPG, LINC00265, METTL9, CASP8, KRT36, NBPF4, TRNT1, ZNF816, KBTBD4, NCK2, OSTC, OR5M4P, SPMIP4, AGAP9,
DHX9, TTLL2, LSG1, SNX27, FSTL4, TTC34, IQSEC2, OR11H7, LINC00029, BTBD2, RNF34, EPB41L5, RPL12P33, XRCC3, FFAR1, HMGB1P23, EIF3G, BICRAL, SFT2D2, VPS9D1-AS1, MAN2B1, HNRNPDL, KAZN, GALNT7, GPKOW,
DPEP1, CYP2T3P, ARF6, GSK3A, PPP1R26-AS1, BICDL3P, STK25, ACMSD, TMEM51-AS1, SNORD1B, ARAP1-AS2, PCSK7, YTHDF3-DT, SZT2, CYTH2, PLSCR1, KRT13, MCF2L2, NAT9, CGGBP1, TSLIG1, BFAR, MCM6, RNF2, RASAL3,
ATP5MC2P3, GLB1L2, FBXO41, SLC75A1, TOP6BL, LMAN2, LURAP1L, CRISP2, GRK6P1, OTUD3, STYK1, ZNF311, MSTO1, LBR, PCSK9, CFAP65, SSBP4, ERVK3-1, DCAF13, PIGC, RPS3AP25, STK11IP, ZNF346, LTA4H, DNAJB12,
RNF166, MMS22L, PANX2, BOK-AS1, INO80D, RGS10, ESYT1, AGAP4, NXNL2, VSIG1, LZTFL1, DENND10, SULT1A4, FTX, TYMS, MESD, FAM32BP, SMPD3, CD8A, PGLYRP2, STX4, NRBF2P5, SRP9, SVOPL, SUSD6,
GOLGA8A, SLC71A3P, SIDT2, HMG20B, SREK1, LINC00837, SH3GL1P1, ZNG1C, SSPOP, RHOH, MRPL55, ANKRD27, ZNF85, OR9A1P, ORAI3, BTBD17, LTA, HORMAD1, HIVEP1, EIF2AK2, SMG7-AS1, TRNAU1AP, SH3BP1, MRNIP, OTULINL,
SMNDC1, KATNIP, SCNN1A, ZNF264, SH3BP5-AS1, RPS16, DNMBP, GCNT7, SEPTIN1, DCDC2B, RBMX, ALG14, PSMD10, SPOCD1, HDGF, MYLIP, ZNF326, YPEL5, CEP192, ZNF620, RYR3, REG4, VN2R11P, SH3BGRL, ALMS1,
SMG1P1, CLCN1, SLC15A4, GLI4, NPIPB5, TRBV6-6, ILF2, WDR19, TMEM150A, PUSL1, FAM86B2, ATP2C2, SLC7A8, SMURF2, TEF, ZNF516, SMPD2, STOX1, VMA12, HSD17B1, HDAC1, KCNV2, GRINA, LINC01465, TSPOAP1-AS1,
NAT8, ACVR2A, SLC9B1, ZBTB22, ASH1L-AS1, POP1, BEST4, PRR7, RHOT1P2, PRSS16, PPP1R8, NAPB, SERBP1, INIP, ZSWIM3, SLC4A8, LINC01587, TOMM34, ZNF737, STX3, MDN1, FMNL2, DCT, ZNF468, PKIB,
RPS15AP1, ZBTB26, NPEPPS, SLC25A14P1, RASAL1, CFDP1, TMEM190, TPR, ENO4, HMGB3P32, TMEM92, AMBN, ANKRD13A, LINGO2, SLC10A5P1, METTL18, NR5A1, EEF1AKMT3, TRAV4, DDX21, SLC22A31, HOXB-AS4, EDEM2, SNX25, TCERG1,
ADNP2, MYDGF, THAP12, CICP22, KMT2E, MVP, BARHL1, KLRC2, CMTR2, SENP6, CAPN10-DT, ZNF890P, ZNF766, EIF3FP3, MEI1, GAPVD1, DNAJC16, RPS4XP17, RPS20, AHRR, PPIL2, IFT52, RTN1, PSMD10P1, SLC6A9,
IP6K2, RPL21P54, TMEM91, NPIPA1, ZNF354A, RBM8B, SERPINF2, NOTCH2NLA, ELMO3, SPATA8, YIF1A, SMR3A, ARID2, TNFRSF1A, ANKRD13D, NUS1P2, UNC93B2, CNOT1, AP3S1, TAS2R5, SH2D3A, CABS1, C20orf204, PIK3CD, NAGLU,
ANKRD13C, SF3B6, SERHL, CLDN2, HLA-DPB2, LONRF1, KIF24, CLP1, NFKB2, PPM1N, KDM5A, GSDMB, ZNF804A, SENP3-EIF4A1, RPL23, LYLDT1, ZNF169, CORO1A, CALR3, UBXN7, F13B, EI24P4, UBIAD1, ZNF813, TMC2,
TMCO4, SNORD83A, RBM10, DDX54, CYP4F23P, SEMA4A, OSGEP, LRRC59, PEX10, PSMD9, ASCL1, ARL13A, DBR1, CREBRF, SCARNA5, B4GALT3, FBXO6, BACH1, UBXN11, RPL7AP11, MDM4, E2F4, MIR3180-1, NUTM2F, TRIM60P18,
SETP14, PGAM5, RN7SL8P, JAKMIP1, THAP12P7, ACSM2B, FIP1L1, CRLF3, KLHL17, ZNF205, JPX, ANP32BP1, OR1L4, RAB36, ZFP62, MACROD2, ZNF765, HDAC11-AS1, ASNS, CAPN1, TGIF1, IPMK, SCAF1, IL17RE, TBCK,
POU2AF3, DDX50, UBA52P6, SLC46A1, NUDT18, CPNE9, PYCARD, PAH, MAF, ABCC10, CTSV, NEFH, KDM4B, PGD, HDAC6, DNTTIP1, CUZD1, CREBL2, SERGEF, ARID1A, RBAK, NBPF1, NCAPG2, TRIM21, SPCS2P1,
CLDND2, RAB9A, SNORD88A, NOL6, DEPDC7, EXOSC5, ZNF787, CICP16, TECRP1, SETP5, OR2F2, ASCC2, UNC119B, IK, TESMIN, RNF212B, RPL11, CBY2, SPIN2A, ZNF510, HNF1A-AS1, TSPAN6, FUT8, ZC3H12D, ARSD-AS1,
NOL12, IGLV1-41, CCT6A, PXK, TMEM97, ERH, UGT1A8, ZNF217, MIR943, SNORA60, S100Z, ULK1, ABHD8, SNW1, TAAR5, CELA2B, ADH7, CTDSP2, G2E3, EPB41, WDR18, SPA17P1, SNORA37, ZNF100, RABGGTA,
KCTD11, PSMD10P3, CCDC13-AS1, PRKD2, RBBP4P2, KIF19, SRSF6, CCNB3, SH3BP5, TMEM181, RPS13, SLC23A2, EEF1A1P12, FARSA, ZNF878, CCDC160, MS4A12, PRPS1L1, CCNJ, VPS25, KDM3B, GARIN5B, VMP1, ATP6AP2, DNAAF8,
TMEM42, IGHV1-3, TM9SF3, PMM2, VRTN, SEC24B-AS1, SMIM24, ST13P10, RBM26-AS1, ODR4, NME9, SAA4, CIMIP1, SIRPG, NOA1, CCDC59, HCST, RPS3, F11R, NUP93, PEF1, CLTC, HTR6, GLT8D1, DOK1,
PURB, SERPINB11, RAN, PCSK4, RPS24, ARSD, GATAD1, NPIPA5, PSG10P, STAR, PARN, IQCH-AS1, SLC2A2, ST14, PGGT1B, SLC30A1, FLNB, DHDH, G3BP2, TMEM128, TNFSF15, CFAP73, MLF2, SENP5, TTLL11,
ASPHD2, PKD1P1, SPMIP9, SELENOI, SAYSD1, TBC1D20, SYT1, HHIP-AS1, CEP41, MCOLN2, OR5C1, NPFF, ZC3H7B, NCBP3, SERPINE3, DIO3, HIGD1C, LINC00963, METTL3, RPL7AP31, RNF44, VPS26B, UNC93B3, C16orf86, OVOL1,
SLC2A3P1, RPL39P3, GINS4, ZNF141, MTM1, SPTLC1P1, RPL41P2, DLGAP2, RHOT1P1, NUDT21, ZBED11, SEPTIN14P20, ATM, ZMIZ2, ATXN7L3B, PGS1, ATL2, ANGPTL3, PCDHAC1, CSNK1G3, USP8, AIFM3, RAD52, KIAA1671, AGTRAP,
ARHGAP18, ZNF281, FAIM, C1orf87, STXBP5, SNORA71C, FUBP3, CELA1, CA5B, CPD, KAT2A, TRAV12-3, SGSH, GCSHP4, PAK3, SLC17A5, USP18, ISL1, RPL39P36, NIPA1, PRR30, MTRR, TRAF3IP2, TAB3-AS1, FAM120B,
ZNF619, SPATA3, TK2, TTF2, FOXRED2, FUS, REEP4, ZFP69, PRPSAP1, ZNF831, MIF4GD, HMGN2P19, PARD3-DT, ABHD13, TSLIG2, FBXW12, DOCK8, USP49, RTF1, SLC41A2, TTC8, XPO7, SGK2, SEC11C, NOL4L,
CNOT12, SENP3, IRAK2, LRRC63, HAS3, NFKBIB, TTC9B, FERP1, ZNF28, POMT1, ZNF197, VPS39, KRT8P39, HOTAIRM1, WWOX, SLC30A8, ZNF668, CCL23, LIG3, NRCAM, SUGT1P3, CLUHP3, ALG12, SNORD32A, CDC42P3,
RPS28, OLA1P3, DDX39B, RBPJ, MTERF1, ITSN2, TECPR1, LDHAL6A, CBR1, RBBP4, SP2, TFE3, GSTM1, KLHL10, RXRA, DLEC1, ZNF266, ZNF224, ING3, BRS3, CYP11B2, STRIP1, NPM1P52, ABCA1, LEF1-AS1,
GOLM1, ACP1, MSANTD2, AACSP1, MIR636, MBLAC2, ENPP7P11, DNAJB14, TMEM186, FBXO46, SNRPGP4, PSMB10, UNK, ZMYM5, PGK2, PPIAL4G, HP1BP3, NOL10, FARP1-AS1, SCN8A, DCDC2C, ENPP3, DCTN2, ZNF624, TAF9BP1,
HOXA2, HEPACAM2, RABL3, NEU1, KATNB1, HNRNPA1P68, RPL5P6, TCP11L1, CTBP2, DMRTC1B, NAA80, TUBB8, VIRMA, CLDN23, ERV3-1, FAM90A1, LRRK1, RAB3D, HLA-DOA, SEC14L1P1, PIGX, IFITM10, TBC1D10C, TNFRSF14, GPALPP1,
CEACAM7, OR13C5, BRD3, METTL1, ABCC11, CIBAR2, EIF2S2P3, OSTCP8, PLPP2, ETV3L, RBM47, PRKAA1, USP3-AS1, SV2A, RNASEH2A, MYO5A, ZNF507, SRP68, ICE2, SNORD57, CD226, EIF3I, TARBP1, RPS19BP1, FAM157C,
RASGEF1B, TSPY8, GATD1, PSMA5, BCRP4, SOHLH1, CD22, TMSB4XP4, TRAV30, WDR90, SNAPC2, SQOR, PER2, TRAV36DV7, KIF20B, NKX2-3, ENTPD5, RUNX2, DTX2, FANCA, KLRC4-KLRK1, ACBD3, TFAM, HNRNPA0, TMPRSS12,
HLA-DOB, SLC17A9, EPPIN, PLEKHN1, BOK, UNC119, TRMT44, RALGAPA1, IER2, CAPRIN1, GSTZ1, SLC9D1, BZW1, ZDHHC12, STRN4, TMEM131, SP140L, SNORD16, PAF1, BTF3, CBLL2, TMEM101, OR4F7P, MYO5C, HECTD4,
CLK1, PPP6R1, ZBTB40, ATG101, AQR, DOCK10, HINT1, TERF2, ZNF675, MIB1, SPPL2C, HPDL, LRRC41, MID1IP1-AS1, NEO1, AMBP, SETD4, ANKRD11, LRRC37A4P, JADE1, ZFP90, NSUN4, TCIRG1, INTS6L-AS1, TRAF3IP3,
TSSC4, PLEKHM1, TNIP2, UBA7, DDX17, SHKBP1, DLK2, DCAF4L2, EIF4BP7, CCDC162P, CLCN2, GHRL, TRAM1, LINC00485, NPM1P29, IGSF8, MAEA, IL4I1, PUM3, GDPD5, EGFL6, DDAH1, FBXO47, DIABLO, EIF4A1P6,
MYO1D, BCL10, ABHD4, GOSR2, ALDH1A1, PWRN2, BBLN, MIA3, ZNF506, QSOX2, RASGRF1, CHRM5, GOLM2P1, TMEM45B, MUM1, NME6, GCA, INTS11, RBM3, OTOR, SNORA56, SND1, ZNF836, LINC03124, A4GNT,
USP45, TDRD5, OR11H13P, POU4F3, PHB1P9, ZSCAN12, ADAMTSL4-AS1, WASIR2, SNUPN, ZNF137P, MFSD1, MIEF1, FARP1, ODF4, ZNF888, PSME1, IGHJ3, RSPH4A, RDH16, MRPS31P4, MYO15A, MARCHF8, ARHGAP12, B4GALT4, LAP3P1,
OCRL, SLC43A2, B3GNT5, SPATA31C1, DBNL, TUBB4AP1, CIRBP, TTLL3, LARP1, NPIPB3, SNRPF, LENG8, CICP6, TRBV5-5, PDIA3, FSCN2, POLR2G, ARHGEF5, ACVR2B-AS1, FOXN2, BBS4, PABPC1P7, FAM151B, NCOA6, TRAPPC6B,
CATSPER4, UFC1, ATP5PBP1, CT83, FANCB, WDR76, MIR17HG, KCNH1-IT1, NPIPB9, GSDMD, RPL21P10, SNX15, TBC1D14, RUFY2, QNG1, DPY30, BRCA2, KATNBL1, HCG14, CACNB4, GOLGA2P6, RNF181, CTAGE8, RNA5SP37, FNBP1,
TBL3, AFF4, RREB1, ZFC3H1, THRB-AS1, C19orf38, PLA2G4B, ANO10, LHB, HLCS-IT1, PSD4, DEPDC1B, CD3D, ERCC6L, ARMC6, POFUT3, B3GALT6, IPO9, CASP4, CRYBG2, IGKV1D-39, RASA1, IGLV10-54, PCGF3, LINC00402,
DTX2P1-UPK3BP1-PMS2P11, KRT4, RPL39, C3orf49, YES1, MIR4258, HNRNPA1P16, ATMIN, CHCHD5, DNAJC1, OTX1, TATDN2P2, WFDC11, LRRC37BP1, TMED9, PIGF, RHOXF1, VIPAS39, MIR4640, BOD1L1, PTPRA, RPAIN, DUSP10, MUC2, GALE,
NPBWR1, RGS17, PCDHA13, ELOVL6, BRD4, INTS4P1, VPS41, SUGT1P2, TTC3, PAPOLG, FGG, COG4, MDC1, GRK2, SAMD4B, ZNF681, IGFL1, C2orf81, MST1L, CCDC71, NOX3, DONSON, MYB, DERA, BSND,
MGAT1, DPM3, CCDC71L, SNORA7A, PIK3C2G, GSTCD, ABCD4, RPL17P50, STXBP2, ALKBH3-AS1, UBE2E1, CHMP2B, DCAF16, PBDC1, GAS8-AS1, ENPP7P1, RPL5, MORC2, OR7E102P, TCTN3, SLC35B2, IFT88, LTV1, TCHP, RNY4P10,
TMEM238L, RBM42, ADISSP, ARID1B, SLC22A12, FZD9, UPK1A-AS1, HTR1B, PCED1B, UPF3A, TAS2R4, MRPL49, SNORA65, LINC02860, PLAAT4, PIP5K1P1, CFAP210, AGAP14P, SPACA7, SETBP1, STAC3, CFAP47
